Organism: Drosophila melanogaster
Source: FlyBase phenotype annotations (phenotypic class, or the anatomical structure affected)

Genes whose perturbation gives this phenotype (11):
- His3.3B (Histone H3.3B): His3.3B<K9R> PMID:29133298
- tefu (telomere fusion): tefu<atm-6> PMID:16364909; tefu<atm-6> PMID:16648644; tefu<atm-6> PMID:19240120; 3 more
- ver (verrocchio): ver<342> PMID:24733842; ver<1> PMID:20679394
- cav (caravaggio): cav<1> PMID:12510197
- mre11 (meiotic recombination 11): mre11<Δ35K1> PMID:15296751
- rad50 (rad50): rad50<Δ5.1> PMID:16364909; rad50<Δ5.1> PMID:15296753; rad50<Δ5.1> PMID:16648644
- moi (modigliani): moi<CB02140> PMID:19181850; moi<1> PMID:19181850; moi<M12> PMID:19181850
- Ino80 (INO80 complex subunit): Ino80<Tel-1> PMID:16143601
- woc (without children): woc<251> PMID:16364909; woc<468> PMID:16364909; woc<964> PMID:16364909; 1 more
- Su(var)205 (Suppressor of variegation 205): Su(var)205<2> PMID:15304225; Su(var)205<4> PMID:15304225
- nbs (nbs): nbs<1> PMID:16648644

Phenotype: chromosome, telomeric region
